glucose 6-phosphate metabolic process
Gallus gallus, Gene Ontology annotations

The chemical reactions and pathways involving glucose 6-phosphate, a monophosphorylated derivative of glucose with the phosphate group attached to C-6.

Identifier: GO:0051156
Synonyms: glucose 6-phosphate metabolism
Parent terms: is a organophosphate metabolic process; is a carbohydrate derivative metabolic process
Child terms with annotated genes: pentose-phosphate shunt (10)
Aspect: biological process
Evidence codes: IBA biological aspect of ancestor; IEA electronic annotation

Genes annotated directly (5):
- GCK (glucokinase): involved in, IBA; IEA
- GPI (glucose-6-phosphate isomerase): involved in, IBA; IEA
- HK2 (hexokinase 2): involved in, IBA
- HK3 (hexokinase 3 (white cell)): involved in, IBA
- RBKS (ribokinase): involved in, IEA

Further genes annotated to more specific terms (9):
- SHPK (sedoheptulokinase)
- PGD (phosphogluconate dehydrogenase)
- RPEL1 (ribulose-5-phosphate-3-epimerase like 1)
- TALDO1 (transaldolase 1)
- TKT (transketolase)
- PGLS (6-phosphogluconolactonase)
- PRPS2 (phosphoribosyl pyrophosphate synthetase 2)
- RPIA (ribose 5-phosphate isomerase A)
- H6PD (hexose-6-phosphate dehydrogenase (glucose 1-dehydrogenase))
